Gene set: Human Exc L5 FEZF2 RNF144A-AS1
Species: Homo sapiens
Database: Enrichr library Allen Brain Atlas 10x scRNA 2021
Set type: marker genes of a cell type
Resource: https://portal.brain-map.org/

Up-regulated or higher (95):
KRAS, PWRN1, UFSP2, MMD2, LOC105379290, AP4B1, CDK10, CPNE7, LOC105371130, PIGN, CXXC4, LOC101927026, TANGO6, RFPL2, PLK2, DLG5, LOC101929727, DPY19L3, MRPS25, LOC101929163, GPR180, HIBCH, PDIA5, TVP23C-CDRT4, ANXA8,
OIP5-AS1, GREM2, UBE2Q2P1, POMGNT1, LOC101928217, C3orf70, GPS2, SCN2B, FGFR1, LRGUK, EIF1B, SCPEP1, S100PBP, STX17, TIAL1, MYLIP, CRMP1, PPFIA4, NEK11, PDIA6, CEP135, RSAD2, LOC105370731, PLEKHA7, USP6NL,
LOC646214, HOOK2, BTBD3, GSAP, LOC100130459, NR4A3, GOLGA7B, ABHD3, ZCCHC2, TSPOAP1, TPT1, RORA-AS1, LRRC1, SORCS2, TRIB2, ANGEL1, ARSB, GGA2, LOC101929064, TRIM16, ABLIM3, GRM4, DFFB, ASRGL1, FBXL4,
SMIM43, LOC101928095, EHMT2, CASC15, MRPL3, FASTKD2, TARS1, CHD1L, WDSUB1, PER3, KLHL36, LOC101928948, LOC105370733, JADE1, HIP1, CFAP251, GALNT10, LOC645544, G2E3, AGL

Down-regulated or lower (28):
- GAB2 (GRB2 associated binding protein 2)
- GRID2 (glutamate ionotropic receptor delta type subunit 2)
- PDE1A (phosphodiesterase 1A)
- UNC5C (unc-5 netrin receptor C)
- SHISA9 (shisa family member 9)
- HS3ST5 (heparan sulfate-glucosamine 3-sulfotransferase 5)
- ZMAT4 (zinc finger matrin-type 4)
- ANO3 (anoctamin 3)
- DOCK9 (dedicator of cytokinesis 9)
- MAST4 (microtubule associated serine/threonine kinase family member 4)
- RNF24 (ring finger protein 24)
- SLC6A1 (solute carrier family 6 member 1)
- KCNC2 (potassium voltage-gated channel subfamily C member 2)
- TMEM108 (transmembrane protein 108)
- ZDHHC14 (zDHHC palmitoyltransferase 14)
- CAMK1D (calcium/calmodulin dependent protein kinase ID)
- LRRTM4 (leucine rich repeat transmembrane neuronal 4)
- QKI (QKI, KH domain containing RNA binding)
- ARNT2 (aryl hydrocarbon receptor nuclear translocator 2)
- TMEM132D (transmembrane protein 132D)
- SHTN1 (shootin 1)
- KCNQ5 (potassium voltage-gated channel subfamily Q member 5)
- ANKRD28 (ankyrin repeat domain 28)
- XKR4 (XK related 4)
- DOK6 (docking protein 6)
- GRIK2 (glutamate ionotropic receptor kainate type subunit 2)
- ARHGAP5 (Rho GTPase activating protein 5)
- SATB2 (SATB homeobox 2)
